# ZNF830 (zinc finger protein 830)

Organism: Homo sapiens
Source: ChEA3, ARCHS4 co-expression library
Content: the 300 genes whose expression follows the factor's most closely across public RNA-seq samples

Co-expressed genes (300):
CDC42BPB, TRMT10C, LSM3, TRMT112, MINK1, ZC3H7B, SNRPG, RBM8A, MRPL51, MPRIP, GTF2A2, HSPE1, TIMM17A, SNRPD1, CACYBP, RPL14, NDUFB6, EXOSC3, NDST1, BNIP3P23, SF3B6, NOP10, TIMM8B, KIF1C, TOMM5,
DAB2IP, COX17, ATN1, NDUFAF4, SNRPD3, BRIX1, CDC26, NFE2L1, SNRPF, INPPL1, AKT1, PSMA4, GANAB, PLXNB2, PSMA2, MRPL21, LSM5, BTBD2, CCDC59, RPL26L1, RPL35A, INTS1, RPL15, TAOK2, POLR2F,
BLTP2, MYO1C, NGDN, TRIAP1, ATP1A1, MRPS21, ARHGAP35, BCL2L2, NDUFAB1, MRPL47, MRPS18C, TMEM14B, CLSTN1, MFAP1, PTPA, ABT1, TMEM258, SLIRP, CIC, AP2A1, MGAT4B, NDUFC2-KCTD14, PRRC2A, HDLBP, GRPEL1,
RBX1, RPS14, EIF1B, MAP4, GNB1, LAMB2, SPTAN1, CEP170B, SNRPB2, MRPL18, UBE2L3, SRSF7, EEF1E1, SNRPD2, PRKACA, INF2, SELENON, CWC15, ANKRD52, RAMAC, RAN, RPL36AL, ATP6V1G1, MRPL13, PSMA3,
APP, TXNDC17, BAG6, PIP5K1C, TMEM63B, PRKCSH, BOLA2, MRPL32, TNRC18, UBE2T, SSBP1, H2AZ1, PKD1, RSL1D1, DNAJC19, TBC1D9B, MRPL22, SREBF2, SUMO2, PET100, CD151, SAP18, CD81, NACC1, CNOT12,
HINT1, GIPC1, SSB, COX6A1, TSPAN9, GRINA, IMP3, SRP14, ZNF689, DAG1, ARHGEF11, RSL24D1, NIBAN2, PFDN2, ILF2, RPL36, SCRIB, ANAPC11, MRPL27, DNAJC5, TOMM22, SBF1, DYNC1H1, SORT1, CENPW,
SF3B5, SKI, POLR1C, MED10, MYH9, TMEM184B, ARHGEF17, NDUFA2, CNPY2, TBCA, NDUFB4, SNU13, NIFK, FLNA, MRPS17, DNM2, LRP1, ELOC, PSMA6, ATP5MG, UQCRQ, RPS27L, PTPRF, SUMO1, EMG1,
GTF2F2, MEGF8, CAPN1, ERGIC1, ARHGEF12, RPL32, SS18L2, UTP11, EMC4, RPS13, SELENOK, UQCR10, DNAJC8, NCOR2, POMP, MRPL44, NPLOC4, ACADVL, TOM1L2, SPCS2, UBE2V2, DGUOK, PQBP1, BCCIP, MTSS2,
DLST, LZTS2, LLGL1, TIMM13, SLC4A1APP2, DVL1, SCAF1, ATP2A2, ACTN4, CAPNS1, MRPL11, RAD23B, JAGN1, CARM1, EPN1, TBCC, FAU, ZMIZ2, RPF1, STRN4, ADD1, GIT1, PINX1, ADCY6, GTF2I,
GPATCH4, POP5, MIX23, MAGOHB, MAP7D1, MAPK8IP3, EXOSC8, MRPL20, SARNP, SNRPC, RPF2, MAD2L1, KTI12, ATXN7L3, CCDC85C, SGSM2, TAF7, NUCB1, NOMO2, RPL36A-HNRNPH2, NDUFA12, CKS1B, MRPS28, CLP1, PTRH2,
GBF1, TRAF7, PPP1R12C, RPL22L1, ISY1, TMA7, UBL5, PDCD5, PSMB1, UQCC2, NOP58, NCKAP1, SMIM26, PLCG1, PAK1IP1, GMNN, BCAR1, PRRC2B, ZNF664, ATP5PO, ZNF512B, LAMTOR5, ENY2, ARF3, SETD7,
PLXNA1, MAGOH, TIMP2, TIMM8A, TNS2, CTIF, SLC12A4, POLR1H, MPHOSPH10, RPS23, SPTBN1, SH3PXD2A, RAB11FIP3, MRPL36, HMGB1, SYMPK, GDI1, MTCL2, CALM3, MAST2, ABR, PET117, GNA11, ABRACL, CKS2
